# beta-tubulin binding

Organism: Homo sapiens
Source: Harmonizome dataset GO Molecular Function Annotations 2023
Set type: molecular function
Association: gene-molecular function associations from curated gene annotations
Measurement: association by literature curation

Interacting selectively and non-covalently with the microtubule constituent protein beta-tubulin. (Gene Ontology, GO_0048487)

Genes (33):
- TRPV4 (transient receptor potential cation channel subfamily V member 4)
- LRPPRC (leucine rich pentatricopeptide repeat containing)
- IFT74 (intraflagellar transport 74)
- ARL8A (ARF like GTPase 8A)
- FGF13 (fibroblast growth factor 13)
- CDK5R1 (cyclin dependent kinase 5 regulatory subunit 1)
- BCAS3 (BCAS3 microtubule associated cell migration factor)
- CIMAP3 (ciliary microtubule associated protein 3)
- UXT (ubiquitously expressed prefoldin like chaperone)
- GABARAP (GABA type A receptor-associated protein)
- TTLL7 (tubulin tyrosine ligase like 7)
- GABARAPL2 (GABA type A receptor associated protein like 2)
- EMD (emerin)
- HTT (huntingtin)
- GJB6 (gap junction protein beta 6)
- TAOK1 (TAO kinase 1)
- EML4 (EMAP like 4)
- VAPB (VAMP associated protein B and C)
- TBCD (tubulin folding cofactor D)
- GABARAPL1 (GABA type A receptor associated protein like 1)
- SPAST (spastin)
- APPL1 (adaptor protein, phosphotyrosine interacting with PH domain and leucine zipper 1)
- DLEC1 (DLEC1 cilia and flagella associated protein)
- PACRG (parkin coregulated)
- BBS4 (Bardet-Biedl syndrome 4)
- CCT5 (chaperonin containing TCP1 subunit 5)
- SMC3 (structural maintenance of chromosomes 3)
- DNAI7 (dynein axonemal intermediate chain 7)
- MAP1S (microtubule associated protein 1S)
- ARL8B (ARF like GTPase 8B)
- RACGAP1 (Rac GTPase activating protein 1)
- PEX14 (peroxisomal biogenesis factor 14)
- PDCD5 (programmed cell death 5)

Link: http://amigo.geneontology.org/amigo/term/GO:0048487
